Organism: Mus musculus
Source: Alliance of Genome Resources curated wild-type expression
Aspect: anatomical structure

Genes expressed here (4):
- Aldh1a2 (aldehyde dehydrogenase family 1, subfamily A2): (TS20, RNA in situ) PMID:21492869; (TS18, RNA in situ) PMID:21492869; 1 more
- Atp1b1 (ATPase, Na+/K+ transporting, beta 1 polypeptide): (TS23, RNA in situ) PMID:21267068
- Gpx7 (glutathione peroxidase 7): (TS23, RNA in situ) PMID:21267068
- Rbm19 (RNA binding motif protein 19): (TS23, RNA in situ) PMID:16027046

Further genes annotated to more specific terms (9):
Spry2, Gdnf, Ntf3, Cyp26a1, Foxa2, Pdx1, Appl2, Sema4g, Smad3

Structure: duodenum rostral part
Identifier: EMAPA:17179
Parent terms: part of foregut duodenum
Child terms with annotated genes: duodenum rostral part mesenchyme (3); duodenum rostral part epithelium (9); duodenum rostral part mesentery (1); duodenum rostral part vascular element (1); duodenum rostral part mucosa (9)
